microRNA set: positive regulation of ossification
Species: Homo sapiens
Database: miEAA, miRPathDB GO Biological process mature

microRNAs (31):
hsa-miR-155-5p, hsa-miR-21-5p, hsa-miR-548l, hsa-miR-205-5p, hsa-miR-576-5p, hsa-miR-135a-5p, hsa-miR-23a-3p, hsa-miR-145-5p, hsa-miR-190a-3p, hsa-miR-22-3p, hsa-miR-124-3p, hsa-miR-34a-3p, hsa-miR-630, hsa-miR-26a-5p, hsa-miR-130a-3p, hsa-miR-199a-5p, hsa-miR-451a, hsa-miR-214-3p, hsa-miR-302a-5p, hsa-let-7c-3p, hsa-miR-29b-1-5p, hsa-miR-6814-3p, hsa-miR-203a-3p, hsa-miR-146a-5p, hsa-miR-6872-5p,
hsa-miR-378a-3p, hsa-miR-223-3p, hsa-miR-5011-5p, hsa-miR-200a-3p, hsa-miR-200c-3p, hsa-miR-221-3p
